# mmu-miR-742-3p

Organism: Mus musculus
Source: DIANA-TarBase v9

Targets supported by HITS-CLIP (3):
- Il2ra (interleukin 2 receptor, alpha chain)
- Ptbp3 (polypyrimidine tract binding protein 3)
- Rock1 (Rho-associated coiled-coil containing protein kinase 1)
